# [2Fe-2S] cluster assembly

Organism: Caenorhabditis elegans
Source: Gene Ontology annotations
Aspect: biological process
Evidence codes: IBA biological aspect of ancestor; IEA electronic annotation

The incorporation of two iron atoms and two sulfur atoms into an iron-sulfur cluster.

Genes annotated directly (2):
- dnj-15 (J domain-containing protein): involved in, IEA; IBA
- nfs-1 (cysteine desulfurase): involved in, IEA

Identifier: GO:0044571
Synonyms: 2Fe-2S cluster assembly
Parent terms: is a iron-sulfur cluster assembly
